GO term: histone H3K122 acetyltransferase activity
Species: Homo sapiens
Database: Gene Ontology annotations
Description: Catalysis of the reaction: acetyl-CoA + histone H3 L-lysine (position 122) = CoA + histone H3 N6-acetyl-L-lysine (position 122).
Identifier: GO:0140908
Synonyms: histone acetylase activity (H3-K122 specific); histone acetyltransferase activity (H3-K122 specific); histone H3-K122 acetyltransferase activity; histone lysine N-acetyltransferase activity (H3-K122 specific)
Parent terms: is a histone H3 acetyltransferase activity
Aspect: molecular function
Evidence codes: IDA direct assay

Genes annotated directly (1):
- EP300 (EP300 lysine acetyltransferase): enables, IDA PMID:23415232
